# MKRN3

Organism: Homo sapiens
Source: miEAA, miRTarBase mature

microRNAs (21):
hsa-miR-548x-3p hsa-miR-30d-5p hsa-miR-548aj-3p hsa-miR-548j-3p hsa-miR-222-5p hsa-miR-548ac hsa-miR-548am-3p hsa-miR-545-5p hsa-miR-6516-3p hsa-miR-30e-5p hsa-miR-30c-5p hsa-miR-4704-5p hsa-miR-548ae-3p hsa-miR-548d-3p hsa-miR-548h-3p hsa-miR-548bb-3p hsa-miR-30a-5p hsa-miR-548ah-3p hsa-miR-30b-5p hsa-miR-548z hsa-miR-548aq-3p
